GO0010288 response to lead ion
Mus musculus, miEAA, miRWalk GO mature

microRNAs (3):
mmu-miR-17-5p, mmu-miR-30e-5p, mmu-miR-324-3p
